ClinVar 2025
Organism: Homo sapiens
Source: Enrichr
Each entry lists genes associated with a disease.

## 3-METHYLGLUTACONIC ACIDURIA
Genes: TIMM50, AUH, CLPB, HTRA2, SERAC1, DNAJC19

## ABNORMALITY OF NEURONAL MIGRATION
Genes: COL3A1, TUBGCP2, DMD, TUBA1A, CACNA1F

## ABNORMALITY OF PRENATAL DEVELOPMENT OR BIRTH
Genes: CTSA, ACE, CHRNG, RPGRIP1L, CC2D2A, CEP290, GLI3

## ACHROMATOPSIA
Genes: CNGB3, CABP4, CNGA3, PDE6C, GNAT2, ATF6

## ACUTE LYMPHOID LEUKEMIA
Genes: BCR, ARTN, CDKN2A, GNB1, IKZF1

## ADAMS-OLIVER SYNDROME
Genes: DOCK6, NOTCH1, ARHGAP31, EOGT, DLL4, RBPJ

## ANEMIA
Genes: SPTA1, CDAN1, HBB, UBL4A, HSCB, CASK, GATA2, KDM6A

## AORTIC VALVE DISEASE
Genes: ROBO4, NOTCH1, TBX20, GATA5, SMAD6, TBX5

## APLASTIC ANEMIA
Genes: ZNF395, ARTN, TERT, IFNG, SBDS

## ASPHYXIATING THORACIC DYSTROPHY
Genes: BBS10, DYNC2H1, IFT140, WDR19, DYNC2LI1, TTC21B, IFT80, DYNC1H1

## ATAXIA
Genes: SETX, PNKP, TTPA, PIK3R5, SACS, APTX, POU4F1

## ATYPICAL BEHAVIOR
Genes: MECP2, ARFGEF1, GNB1, MAPK1, TBR1, ZFYVE26

## ATYPICAL ENDOMETRIAL HYPERPLASIA
Genes: PROC, NRAS, CDKN2A, CTNNB1, PTEN, TP53

## AUDITORY NEUROPATHY SPECTRUM DISORDER
Genes: SLC17A8, TBC1D24, H1-4, OTOF, TUBB4A

## AUTISTIC BEHAVIOR
Genes: SPTBN5, KCNQ2, KCNN2, PTEN, DSCAM, KMT5B, TBR1, SHANK3

## AUTOIMMUNE LYMPHOPROLIFERATIVE SYNDROME
Genes: ACTA2, NRAS, CASP8, PRKCD, FASN, CASP10, FASLG

## AUTOINFLAMMATION
Genes: TBK1, OTULIN, NLRP1, RIPK1, JAK1

## AUTOSOMAL DOMINANT CENTRONUCLEAR MYOPATHY
Genes: MTMR14, SPEG, DNM2, MTM1, MYF6

## AUTOSOMAL DOMINANT NOCTURNAL FRONTAL LOBE EPILEPSY
Genes: CHRNA2, CHRNB2, CHRNA4, KCNT1, CRH, SPAG1, DEPDC5, GABRG2

## AUTOSOMAL DOMINANT NON-SYNDROMIC INTELLECTUAL DISABILITY
Genes: TRPM3, GRIN2B, GNB1, KIF1A, POLGARF

## AUTOSOMAL DOMINANT POLYCYSTIC KIDNEY DISEASE
Genes: PKD1, PKHD1, IFT140, LRP6, PRKD2

## AUTOSOMAL DOMINANT ROBINOW SYNDROME
Genes: FZD2, DVL1, WNT5A, DVL3, RORA

## AUTOSOMAL RECESSIVE CEREBELLAR ATAXIA
Genes: PRDX3, ERCC4, ANO10, COQ8A, SYNE1, TWNK, SPTBN2

## AUTOSOMAL RECESSIVE OSTEOPETROSIS
Genes: CLCN7, OSTM1, TNFRSF11A, TCIRG1, TNFSF11, PLEKHM1, SNX10

## B LYMPHOBLASTIC LEUKEMIA LYMPHOMA
Genes: RB1, RECQL4, PTPN11, CBL, MUTYH

## BARTTER DISEASE
Genes: MAGED2, SLC12A1, BSND, CLCNKB, CLCNKA, KCNJ1

## BARTTER SYNDROME
Genes: SLC12A3, CASR, SLC12A1, BSND, CLCNKB, KCNJ1

## BASAL CELL CARCINOMA
Genes: SYNGAP1, SMOX, PTCH2, PTCH1, PALB2

## BASAL GANGLIA CALCIFICATION
Genes: IFIH1, MYORG, PDGFRB, JAM2, PDGFB, XPR1

## BECKWITH-WIEDEMANN SYNDROME
Genes: CDKN1C, KCNQ1, NSD1, IGF2, DNMT1

## BETHLEM MYOPATHY
Genes: LMNA, CLCN5, COL6A1, COL12A1, COL6A3, COL6A2, FTCD

## BILE DUCT CANCER
Genes: STK11, PKD1, MLH1, POLD1, ATM

## BONE MARROW FAILURE SYNDROME
Genes: DNAJC21, MDM4, MYSM1, SMC4, TP53

## BRAIN ATROPHY
Genes: WWOX, AP4M1, ACYP1, NPC2, PTPN23

## BRONCHIECTASIS
Genes: SCNN1G, LTBR, SCNN1B, SCNN1A, TNFRSF1A, CFTR

## CARDIO-FACIO-CUTANEOUS SYNDROME
Genes: NRAS, MAP2K2, BCL11B, MAP2K1, BRAF

## CARDIOENCEPHALOMYOPATHY
Genes: SURF1, SCO2, NCAPH2, COX15, COA6

## CENTRAL CORE MYOPATHY
Genes: CYB5R3, RYR1, ACTN2, CRX, PPT1, ATP13A4, ANTXR2, CLN8

## CEREBELLAR ATROPHY
Genes: EMC1, CACNA2D2, KCNMA1, PNPLA6, TBC1D24

## CEREBELLAR VERMIS HYPOPLASIA
Genes: STXBP1, WDR37, DPH1, TMEM67, SETD2

